Gene set: TG(20:4(8Z,11Z,14Z,17Z)/20:3n6/22:5(7Z,10Z,13Z,16Z,19Z))
Species: Homo sapiens
Database: Harmonizome dataset HMDB Metabolites of Enzymes
Link: http://www.hmdb.ca/metabolites/HMDB55628
Set type: metabolite
Association: protein-metabolite associations by manual literature curation
Measurement: association by literature curation

Genes (34):
- APOA1 (apolipoprotein A1)
- APOA4 (apolipoprotein A4)
- APOA5 (apolipoprotein A5)
- APOB (apolipoprotein B)
- APOC3 (apolipoprotein C3)
- APOE (apolipoprotein E)
- CD36 (CD36 molecule (CD36 blood group))
- CEL (carboxyl ester lipase)
- CES1 (carboxylesterase 1)
- CETP (cholesteryl ester transfer protein)
- CPT1A (carnitine palmitoyltransferase 1A)
- CPT1B (carnitine palmitoyltransferase 1B)
- CPT2 (carnitine palmitoyltransferase 2)
- DGAT1 (diacylglycerol O-acyltransferase 1)
- DGAT2 (diacylglycerol O-acyltransferase 2)
- LIPA (lipase A, lysosomal acid type)
- LIPC (lipase C, hepatic type)
- LIPE (lipase E, hormone sensitive type)
- LIPF (lipase F, gastric type)
- LIPG (lipase G, endothelial type)
- LPL (lipoprotein lipase)
- MGLL (monoglyceride lipase)
- MOGAT1 (monoacylglycerol O-acyltransferase 1)
- MOGAT2 (monoacylglycerol O-acyltransferase 2)
- MOGAT3 (monoacylglycerol O-acyltransferase 3)
- MTTP (microsomal triglyceride transfer protein)
- P4HB (prolyl 4-hydroxylase subunit beta)
- PLB1 (phospholipase B1)
- PNLIP (pancreatic lipase)
- PNLIPRP1 (pancreatic lipase related protein 1)
- PNLIPRP2 (pancreatic lipase related protein 2 (gene/pseudogene))
- PNPLA3 (patatin like domain 3, 1-acylglycerol-3-phosphate O-acyltransferase)
- PNPLA4 (patatin like domain 4, phospholipase and triacylglycerol lipase)
- SLC27A1 (solute carrier family 27 member 1)
